# Pick Disease Of The Brain

Organism: Homo sapiens
Source: Harmonizome dataset DisGeNET Gene-Disease Associations
Set type: disease
Association: gene-disease associations curated from genetic association studies
Measurement: genetic association by data aggregation from genome-wide association and other genetic association studies

Genes (204):
AAAS, ACTB, ADORA1, AHSA1, AIMP2, ALB, APOC1, APOD, APOE, APP, ATF2, ATXN2, BAP1, BCHE, BDNF, BPIFA2, BRCA1, C9orf72, CASP2, CASP3, CCNF, CDC42, CDK1, CDK5, CEACAM4,
CEACAM6, CFDP1, CHCHD10, CHCHD2, CHI3L1, CHMP2B, CHRFAM7A, CHRNA4, CIT, CKB, CRK, CSDC2, CSF2, CSNK1D, DCT, DCTN1, DKK1, DLD, DNAH8, DPP6, DYRK1A, EIF2AK3, EIF4G2, ERBB4, EWSR1,
EXT1, EXT2, F11, FBXW10B, FLNC, FMNL1, FMR1, FOXP2, FUS, GABRB2, GAP43, GDNF, GEMIN4, GFAP, GGT1, GGTLC3, GRAP2, GRIA3, GRN, GSK3B, HAP1, HCRT, HLA-DRB1, HNMT, HNRNPA1,
HNRNPA2B1, HPGDS, HSPA4, HTT, IGF1, IGFALS, INA, IRS1, ITGB2, ITM2B, KIF5A, KMT5A, L3MBTL1, LAD1, LAMC2, LOC101060233, LRRK2, MAK16, MAOA, MAP3K14, MAP4K4, MAPK1, MAPK14, MAPK3, MAPK8,
MAPK9, MAPT, MATR3, MFSD8, MMP2, MMP9, MSI1, MSMB, NAPG, NEFH, NEFL, NEFM, NFKB2, NGF, NONO, NOTCH3, NPEPPS, NRGN, OPN1MW, OPN1MW2, OPTN, PABPN1, PARK7, PCBP2, PCSK1N,
PDLIM5, PFN1, PGF, PHF1, PIN1, PNO1, POLD1, POLDIP2, POTEF, PRDX1, PRDX2, PRDX3, PRDX6, PRKAR1B, PRNP, PRRX1, PRRX2, PSEN1, PSEN2, PSMD2, PSPH, PSPN, PTBP1, PTBP2, PTCRA,
RAB29, RAN, RANBP2, RBMS3, RBMX, REG1A, RIDA, RMDN1, RMDN2, RMDN3, RNF19A, RNPS1, RPS25, SCRN1, SERPINF1, SERPINI1, SFPQ, SH3RF1, SIGMAR1, SLC25A27, SLC25A38, SLC6A4, SMARCA1, SMUG1, SMURF1,
SNCA, SOD1, SORT1, SP1, SPAG8, SQSTM1, SRRM2, SRSF4, SRSF9, STH, STXBP3, SYBU, TAF15, TARDBP, TBK1, TIA1, TMEM106B, TNF, TOMM40, TREM2, TSBP1, TUBB3, UBB, UBQLN2, UNC13A,
VCP, VPS35, WASHC5, WNT5A

Link: https://www.disgenet.org/browser/0/1/0/C0236642
